ILF2 (interleukin enhancer binding factor 2)
Homo sapiens, TransmiR v3, literature

Repressed microRNAs (1):
- hsa-mir-7-1: feedback loop; PMID 27519414
